pro-B cell differentiation
Macaca mulatta, Gene Ontology annotations

The process in which a precursor cell type acquires the specialized features of a pro-B cell. Pro-B cells are the earliest stage of the B cell lineage and undergo heavy chain D and J gene rearrangements, although they are not fully committed.

Identifier: GO:0002328
Synonyms: pro-B lymphocyte differentiation
Parent terms: is a lymphoid progenitor cell differentiation
Aspect: biological process
Evidence codes: IEA electronic annotation

Genes annotated directly (1):
- SOX4 (SRY-box transcription factor 4): involved in, IEA
